Relations of Homo sapiens DDIT4L in MSigDB transcription factor motif sets, through Pathway Commons

DDIT4L has its expression controlled by CEBPA; ESRRA; FOXO4; HAND1; KLF12; MYOD1; NF1; REPIN1; TCF3.